Organism: Homo sapiens
Source: Human Phenotype Ontology gene annotations

Genes with this phenotype in their diseases (1):
- CTNS (cystinosin, lysosomal cystine transporter): nephropathic cystinosis (OMIM:219800); juvenile nephropathic cystinosis (OMIM:219900, 2/2)

Phenotype: Elevated intracellular cystine
An increased concentration of cystine within cells. This finding can be demonstrated on leukocytes, but is not specific to blood cells.
Identifier: HP:0003358
Parent terms: is a Abnormal cellular physiology
Child terms with annotated genes: Elevated leukocyte cystine (1)
